Organism: Bos taurus
Source: Gene Ontology annotations
Aspect: biological process
Evidence codes: IBA biological aspect of ancestor; IEA electronic annotation; ISS sequence or structural similarity

Genes annotated directly (6):
- ADIPOQ (adiponectin, C1Q and collagen domain containing): involved in, ISS; IBA
- ENPP1 (ectonucleotide pyrophosphatase/phosphodiesterase 1): involved in, IBA
- FOXO1 (forkhead box O1): involved in, ISS
- PTGR3 (prostaglandin reductase 3): involved in, ISS
- TGFB1 (transforming growth factor beta 1): involved in, IEA; ISS
- WNT5A (Wnt family member 5A): involved in, ISS; IEA

Genes annotated directly: involved in, IEA (16):
- CCDC85B (coiled-coil domain containing 85B)
- CCN4 (cellular communication network factor 4)
- E2F1 (E2F transcription factor 1)
- GPER1 (G protein-coupled estrogen receptor 1)
- GPS2 (G protein pathway suppressor 2)
- LRP3 (LDL receptor related protein 3)
- MIR448 (microRNA mir-448)
- SIRT1 (sirtuin 1)
- SIRT2 (sirtuin 2)
- SMAD3 (SMAD family member 3)
- TRIB2 (tribbles pseudokinase 2)
- TRIB3 (tribbles pseudokinase 3)
- TRIO (trio Rho guanine nucleotide exchange factor)
- YAP1 (Yes1 associated transcriptional regulator)
- ZFP36L2 (ZFP36 ring finger protein like 2)
- ZFPM2 (zinc finger protein, FOG family member 2)

Further genes annotated to more specific terms (4):
- PIN1 (peptidylprolyl cis/trans isomerase, NIMA-interacting 1)
- SLC7A10 (solute carrier family 7 member 10)
- APPBP2 (amyloid beta precursor protein binding protein 2)
- FLCN (folliculin)

GO term: negative regulation of fat cell differentiation
Any process that stops, prevents, or reduces the frequency, rate or extent of adipocyte differentiation.
Identifier: GO:0045599
Synonyms: down regulation of fat cell differentiation; down-regulation of fat cell differentiation; downregulation of fat cell differentiation; negative regulation of adipocyte cell differentiation; negative regulation of adipocyte differentiation
Parent terms: is a negative regulation of cell differentiation; is a regulation of fat cell differentiation
Regulates: negatively regulates fat cell differentiation
Child terms with annotated genes: negative regulation of beige fat cell differentiation (1); negative regulation of brown fat cell differentiation (3)
